Organism: Homo sapiens
Source: CellMarker 2.0
Tissue: Fetal thymus
Condition: normal

Marker genes (5):
- EPCAM (epithelial cell adhesion molecule): experiment (PMID 31604687)
- KRT17 (keratin 17): experiment (PMID 31604687)
- KRT19 (keratin 19): experiment (PMID 31604687)
- KRT5 (keratin 5): experiment (PMID 31604687)
- KRT8 (keratin 8): experiment (PMID 31604687)

Cell type: Epithelial cell, Fetal thymus
Cell Ontology: CL:0000066
Papers: Single-Cell RNA Sequencing Resolves Spatiotemporal Development of Pre-thymic Lymphoid Progenitors and Thymus Organogenesis in Human Embryos. Immunity 2019 (PMID 31604687)
